Cycling cell, Blood
Homo sapiens, CellMarker 2.0

Papers: Single-Cell Sequencing of Peripheral Mononuclear Cells Reveals Distinct Immune Response Landscapes of COVID-35 and Influenza Patients. Immunity 2020 (PMID 32783921)
Tissue: Blood
Condition: normal

Marker genes (2):
- MKI67 (marker of proliferation Ki-67): experiment (PMID 32783921)
- TOP2A (DNA topoisomerase II alpha): experiment (PMID 32783921)
